Organism: Homo sapiens
Source: Enrichr library Rummagene transcription factors
Set type: gene sets mined from supplementary tables of open-access papers
Resource: https://rummagene.com/

Genes (554):
ABCC3, ABCC9, ACOX3, ACVR1B, ADH5, AGFG2, AGPAT3, AHDC1, AIF1, AKAP8L, AKIRIN2, AKTIP, ALB, AMFR, AMPD3, ANGPT1, ANKRD10, ANO4, AP1M1, APEX2, APOL6, ARF6, ARID5B, ARIH1, ARL6IP1,
ARMH1, ARPP19, ASPH, ASXL3, ATF7, ATP2A2, ATP2B2, ATP2C1, AZIN1, BBX, BCL2L14, BCR, BIRC8, BLTP1, BRCC3, BRD8, BRWD1, BUB1, CACNA1E, CACNG8, CALD1, CAP2, CAPN7, CATSPERT, CBR1,
CCAR2, CCDC61, CCHCR1, CCNA2, CCND3, CCNG2, CD33, CD6, CD80, CDH11, CDK1, CDK13, CDK19, CDKN2D, CDON, CDS2, CEBPZOS, CELF4, CEP89, CFAP65, CGAS, CHAC1, CHD2, CHPT1, CHURC1,
CIZ1, CKAP2, CLCA2, CLCN3, CLDN23, CLPB, CLXN, CNDP1, CPM, CREBRF, CSTF2T, CT55, CTAGE1, CTAGE15, CTAGE4, CTAGE6, CTAGE8, CTAGE9, CTBP1, CTBP2, CUL5, CXADR, CXCL12, CYB5B, CYP3A43,
CYP3A5, CYTH3, DCAKD, DCUN1D1, DDX17, DDX20, DDX49, DEPDC1, DIP2B, DIS3, DLD, DLGAP4, DNAH2, DNAH3, DNAJC9, DOCK5, DPF2, DPP8, DPYD, DRC11, DUSP3, DYNLT2, DYRK1B, EDIL3, EFCAB6,
EFHC1, EGLN1, EGR1, EML4, EPG5, EPHB1, EPS15L1, ERCC1, ESD, ETNK1, EVI5L, EXOC6, FAAP20, FAM162A, FAM217B, FAM76B, FARP1, FARSB, FBP1, FBXO33, FCRL3, FCRL5, FERMT2, FGF18, FGFR1OP2,
FNIP2, FOXP2, FOXP3, FRAT1, FRMD4A, FZR1, GART, GET1, GLS, GNAO1, GOSR1, GPALPP1, GPATCH2L, GPD2, GPM6A, GPR137, GPR27, GRB2, GRIA3, GTF2A2, HAPSTR1, HAVCR2, HDAC9, HEBP2, HECTD4,
HELLS, HIF3A, HLCS, HOXD10, HSD17B1, HSD17B12, IBA57, IFNGR1, IFT80, IKBIP, IKZF4, INF2, INSR, IPO9, IRAG1, IRAG2, IRF5, IRGQ, IRS2, ITCH, ITFG1, ITPKB, ITPRIPL2, ITSN1, IVNS1ABP,
JDP2, JPH3, KATNAL1, KDM4B, KDM4C, KDM5A, KIAA0825, KIF23, KIZ, KLF7, KLHL29, KMT2A, KPNA1, KRIT1, KYNU, LAYN, LCP2, LIG3, LIMCH1, LIN37, LIN7A, LMAN1, LMF1, LNPEP, LRP1,
LRRC28, LRRC37A, LRRC37A2, LRRC37A3, LRRC37B, LRRFIP1, LSM14A, LUC7L3, LYPLAL1, MACF1, MACROD2, MAGEB1, MAGEB2, MAGEB4, MAML2, MAP3K20, MAP3K6, MAU2, MCM7, MCTP2, MED17, MEF2A, MFN1, MGAT4A, MIA2,
MME, MMUT, MNT, MOV10, MRPS25, MSI2, MTA1, MTFMT, MTMR1, MYCN, MYOZ2, N4BP2L2, NANS, NAV1, NCLN, NDE1, NDRG2, NDUFA11, NEDD4L, NET1, NF2, NFATC2IP, NHERF1, NODAL, NPAS3,
NRDE2, NRF1, NRROS, NRXN2, NSD3, NSUN3, NSUN4, NUP98, NXPE3, OGFOD3, OLFML3, OPRM1, OR2H1, OSBP2, OSGIN2, OTUD7B, P2RY10, PABIR2, PARVA, PATJ, PAX3, PAX8, PCGF3, PCM1, PCMTD2,
PCSK2, PDE5A, PDE7A, PDE9A, PDGFB, PDK3, PDS5A, PDS5B, PELI1, PELI2, PHKG1, PHLDB2, PID1, PIEZO2, PITPNC1, PLD3, PLEKHG3, PML, PNKP, POLR2D, POLR3D, POU3F2, PPCDC, PPM1A, PPP2R1B,
PPP2R5E, PPP3CC, PPP4R3B, PRDM11, PRUNE1, PRUNE2, PSMA3, PTGER3, PTGR3, PTPMT1, PUS10, PYGO2, QDPR, QRSL1, QTMAN, R3HDM1, RAB11FIP4, RAB2A, RABGAP1, RASAL2, RASL11B, RASSF3, RBBP6, RBM22, RBM33,
RBM39, RBMS1, RBSN, RCC1L, RCOR3, RDX, RECK, REL, REPS2, RFX1, RGMA, RGS12, RHOBTB3, RILPL1, RIMKLB, RIN3, RIOX2, RIT1, RLIM, RNF141, RNMT, RO60, RORC, RPA1, RPRD1A,
RPRD1B, RPS15, RPUSD3, RRAS, RUNX1T1, RXFP2, RYBP, SAFB, SALL3, SAP30, SART3, SCRN3, SCYL2, SCYL3, SEC62, SEMA4F, SEMA6C, SERAC1, SEZ6L, SFRP2, SGCD, SGSM3, SHANK2, SIGLEC6, SIPA1L2,
SIRT5, SKIL, SLA2, SLAIN2, SLC16A1, SLC19A1, SLC1A3, SLC25A12, SLC29A3, SLC2A5, SLC35E1, SLC44A1, SLC45A4, SLC6A6, SLC9A9, SLCO4C1, SLITRK4, SMAD2, SMARCA2, SMIM10L1, SMIM3, SNPH, SOBP, SOS1, SP3,
SPAG9, SPATA24, SPATC1L, SPHK2, SPRR1B, SPRYD7, SPTBN1, SPX, SRPK2, SRRT, SRSF5, ST14, ST8SIA4, STAB1, STAG1, STK17B, STK35, STK4, STOML1, STRN, STX17, STYXL1, SVIP, SYN2, SYNGR1,
TAB3, TACC1, TAF5, TBC1D24, TBC1D2B, TBX3, TK2, TLK1, TMCC3, TMED4, TMEM229B, TMEM97, TMLHE, TNFRSF4, TNKS, TNPO1, TOR1AIP2, TOX4, TPH1, TPST2, TRAPPC5, TRIM14, TRIM3, TRIM50, TRMT61A,
TSGA10, TSHZ3, TST, TTC28, TTLL5, TTN, TTPA, TTYH2, TUBA4A, TUT1, U2AF1, UBE2B, UBE2G1, UBE2I, UBE2J1, UBE3D, UBXN2B, UGT3A1, UGT3A2, UNC119B, USP2, USP25, USP32, USP48, USP6,
UTP18, VCPKMT, VMO1, VPS33A, VPS37C, WARS1, WDFY2, WDR48, WDR55, WIPF2, WLS, WNT2B, XIAP, XPNPEP3, XPO5, YBX1, ZBTB22, ZEB2, ZFAND2A, ZFP42, ZFR, ZFTA, ZMYM6, ZMYND15, ZNF117,
ZNF143, ZNF182, ZNF266, ZNF287, ZNF335, ZNF395, ZNF397, ZNF451, ZNF490, ZNF526, ZNF551, ZNF561, ZNF562, ZNF595, ZNF618, ZNF654, ZNF703, ZNF704, ZNF708, ZNF716, ZNF718, ZNF726, ZNF728, ZNF732, ZNF839,
ZNF880, ZNF90, ZXDC, ZYG11B

Gene set: PMC10248509-Data Sheet 5.CSV--GSE58294 DE-genes AND GSE66724 DE-Genes AND GSE41177 DE-Genes NOT Autophagy NR4A2
Study: PMC10248509, GSE58294, GSE66724, GSE41177
